Organism: Homo sapiens
Source: ChEA3 tissue library, endocrine glands
Content: genes co-expressed with the factor in samples of this tissue

Co-expressed genes (300):
MARK1, VIPR1, SASH1, EGF, ATP2C2, AKR1C1, VIT, DIRC3, CYBRD1, EBF3, FBXL5, FHL1, AKAP13, KDM1B, EBF1, LIMCH1, RAP1GAP, UNC45B, HOMER2, PTPRQ, XIRP2, TFCP2L1, AC096949.1, HIPK3, SEMA3D,
FGF7, EPB41L5, BBOX1, MYF6, LIFR, RP11-95P9.1, SETD3, TLN2, EVC2, APBB2, NRAP, ELMO1, ARAP2, ASPG, CNTN3, CNTN4, CHRND, PLA2R1, TACC2, TBX22, KCNE2, CEP70, CTD-2027I19.2, HERC1, MYOZ1,
PTPRB, MYO9A, ULK4, ATP2A1, ACTN2, MED13L, CSDE1, WEE2, ZBTB16, SLC26A9, SNTA1, TNNI1, BRINP3, TRIM63, CANX, EBF2, THSD7B, UBR2, EPHA3, USP40, PRTG, FAT4, MORN1, MBD2, ANKAR,
CFAP61, CCDC192, CAVIN4, GDF10, HFM1, SMTNL1, EPC1, MYOT, AMPD1, CHD7, KLRG2, TRDN, CPQ, RP11-578F21.6, TACC1, TNNI2, FAM3D, RAPH1, DHRS7C, DENND6A, ABCC9, PELI2, TENT2, SLC44A1, MIOS,
STARD13, USP25, STYXL2, PDE1A, AP000857.2, SLN, N4BP2, DNAH7, PFKFB2, RMP64, PDE7A, FLNC, CASQ1, SUN2, PREX2, PRDM11, POLI, COP1, AC117947.1, WDR72, TNNT3, IGF1, ATOH8, AP3B1, MYL2,
XPNPEP2, DSCAML1, NFIA, LAMA2, EVA1C, PRICKLE2, FER, ADAM32, ZBTB20, KIAA1614, AC005588.2, SYNE2, JAKMIP1, IL18RAP, SLC25A12, HECTD4, NSMCE4A, SH2D4B, DOCK5, PTPRS, SETBP1, NCOR1, MAGI1, SNRK, ABLIM2,
IDSP1, LRIG1, RYR2, DBX2, YBX3, PHOSPHO2, BIRC6, ALDH6A1, PEX1, ZNF804B, TNNT1, OXNAD1, GS1-124K5.2, RP11-1J11.1, SLC26A7, TBC1D8, SLC5A8, GLI1, FAM184A, ALDH3A1, RP11-443P15.2, CYP3A7-CYP3A51P, RP3-369A17.6, SNED1, SNRPGP18,
MMP27, LRP1B, CACNA1S, ABCA9, ART5, VPS13D, FBXO15, IP6K3, ASXL3, CACNA2D1, HINT2P1, CTD-2026G22.1, HS3ST6, MTND4LP9, MYH11, PARM1, LARP4P, PKHD1L1, ACACB, BLTP1, RP5-874C20.8, BIVM-ERCC5, CCDC85A, CDON, RP11-795J1.2,
SBK3, OR2A14, RP11-296A16.1, NPR1, MYRIP, ENO3, LIN7A, TSKS, ZCCHC7, SHPRH, SORT1, HLA-DPB2, CLN5, BAG3, CFLAR, TRIM2, AKAP6, THADA, TEX47, TEK, ARID1B, ZFP91-CNTF, GLUL, ZNF140, SCARA5,
SLC6A12, RASL10A, LPCAT2, IRAK3, TRMT9B, USP54, ADGRA3, NFX1, MSH3, SZT2, SLC4A4, SPMIP6, SYTL3, CFAP43, CRTC3, WDR38, KLF9, RP11-20P5.2, MTND1P21, MAP4K3, CRISPLD1, C1orf87, RP11-384A12.1, CTC-260E6.2, TPO,
FGF10, GALNT17, THRAP3P1, PRKX, PROC, GARIN6, CLSTN2, CFAP69, VWF, RP11-434D12.1, ALDH1A1, NEBL, PHF24, ZXDC, PGAM2, SEL1L2, RIC1, RP11-712B9.6, CCNL2P1, RP11-528A10.2, ARPP21, LRRFIP2, CMAHP, SMAD2, PTPN4,
TAS2R14, INO80D, SECISBP2, NR3C2, ASGR2, THPO, LARP7, RP11-124L9.2, ARHGAP31, CHD6, CUBN, USP34, TMEM171, AC003989.4, BCL2, TAF1, ADD3, RP11-208G20.3, SLC20A2, RP11-169K16.8, TTC21B, OPN4, GOLGA8K, HERC2, ACOT11

Transcription factor: SOX5 (SRY-box transcription factor 5)
